# VDR

Organism: Homo sapiens
Source: Harmonizome dataset Pathway Commons Protein-Protein Interactions
Set type: interacting protein
Association: protein-protein associations from low-throughput or high-throughput protein-protein interaction data
Measurement: association by data aggregation

vitamin D (1,25- dihydroxyvitamin D3) receptor. This gene encodes the nuclear hormone receptor for vitamin D3. This receptor also functions as a receptor for the secondary bile acid lithocholic acid. The receptor belongs to the family of trans-acting transcriptional regulatory factors and shows sequence similarity to the steroid and thyroid hormone receptors. Downstream targets of this nuclear hormone receptor are principally involved in mineral metabolism though the receptor regulates a variety of other metabolic pathways, such as those involved in the immune response and cancer. Mutations in this gene are associated with type II vitamin D-resistant rickets. A single nucleotide polymorphism in the initiation codon results in an alternate translation start site three codons downstream. Alternative splicing results in multiple transcript variants encoding different proteins. [provided by RefSeq, Feb 2011] (NCBI Entrez Gene Database, 7421)

Genes (116):
- ACTL6A (actin like 6A)
- ACTN4 (actinin alpha 4)
- ACVR1 (activin A receptor type 1)
- ARID1A (AT-rich interaction domain 1A)
- BAG1 (BAG cochaperone 1)
- BAZ1B (bromodomain adjacent to zinc finger domain 1B)
- BRCA1 (BRCA1 DNA repair associated)
- CCND3 (cyclin D3)
- CDCA7L (cell division cycle associated 7 like)
- CDK11B (cyclin dependent kinase 11B)
- CDK7 (cyclin dependent kinase 7)
- CDKN1A (cyclin dependent kinase inhibitor 1A)
- CEBPA (CCAAT enhancer binding protein alpha)
- CFH (complement factor H)
- CHAF1A (chromatin assembly factor 1 subunit A)
- CLASRP (CLK4 associating serine/arginine rich protein)
- COPS2 (COP9 signalosome subunit 2)
- CREBBP (CREB binding lysine acetyltransferase)
- CSNK2A1 (casein kinase 2 alpha 1)
- CTNNB1 (catenin beta 1)
- CXXC5 (CXXC finger protein 5)
- EGR1 (early growth response 1)
- EIF3I (eukaryotic translation initiation factor 3 subunit I)
- EP300 (EP300 lysine acetyltransferase)
- FGR (FGR proto-oncogene, Src family tyrosine kinase)
- FOS (Fos proto-oncogene, AP-1 transcription factor subunit)
- FOXO3 (forkhead box O3)
- FOXO4 (forkhead box O4)
- GABARAPL1 (GABA type A receptor associated protein like 1)
- GABARAPL2 (GABA type A receptor associated protein like 2)
- GNPAT (glyceronephosphate O-acyltransferase)
- GOLM2 (golgi membrane protein 2)
- GRIP1 (glutamate receptor interacting protein 1)
- GTF2B (general transcription factor IIB)
- HDAC2 (histone deacetylase 2)
- HMGN3 (high mobility group nucleosomal binding domain 3)
- HNF4A (hepatocyte nuclear factor 4 alpha)
- HR (HR lysine demethylase and nuclear receptor corepressor)
- JUN (Jun proto-oncogene, AP-1 transcription factor subunit)
- KDM5A (lysine demethylase 5A)
- LCOR (ligand dependent nuclear receptor corepressor)
- LEF1 (lymphoid enhancer binding factor 1)
- MAPK1 (mitogen-activated protein kinase 1)
- MAPK3 (mitogen-activated protein kinase 3)
- MED1 (mediator complex subunit 1)
- MED12 (mediator complex subunit 12)
- MED13 (mediator complex subunit 13)
- MED14 (mediator complex subunit 14)
- MED16 (mediator complex subunit 16)
- MED21 (mediator complex subunit 21)
- MED23 (mediator complex subunit 23)
- MED24 (mediator complex subunit 24)
- MED4 (mediator complex subunit 4)
- MED6 (mediator complex subunit 6)
- MED7 (mediator complex subunit 7)
- MMRN2 (multimerin 2)
- MXD1 (MAX dimerization protein 1)
- MYC (MYC proto-oncogene, bHLH transcription factor)
- NCOA1 (nuclear receptor coactivator 1)
- NCOA2 (nuclear receptor coactivator 2)
- NCOA3 (nuclear receptor coactivator 3)
- NCOA4 (nuclear receptor coactivator 4)
- NCOA6 (nuclear receptor coactivator 6)
- NCOR1 (nuclear receptor corepressor 1)
- NCOR2 (nuclear receptor corepressor 2)
- NKD2 (NKD inhibitor of Wnt signaling pathway 2)
- NR0B2 (nuclear receptor subfamily 0 group B member 2)
- NR1H2 (nuclear receptor subfamily 1 group H member 2)
- NR2E3 (nuclear receptor subfamily 2 group E member 3)
- NRIP1 (nuclear receptor interacting protein 1)
- NSD1 (nuclear receptor binding SET domain protein 1)
- POLR2A (RNA polymerase II subunit A)
- POU1F1 (POU class 1 homeobox 1)
- POU2F1 (POU class 2 homeobox 1)
- PPP1CA (protein phosphatase 1 catalytic subunit alpha)
- PPP1CC (protein phosphatase 1 catalytic subunit gamma)
- PPP2CA (protein phosphatase 2 catalytic subunit alpha)
- PRCP (prolylcarboxypeptidase)
- PRKACA (protein kinase cAMP-activated catalytic subunit alpha)
- PRKCA (protein kinase C alpha)
- PRKCSH (PRKCSH beta subunit of glucosidase II)
- PSMC5 (proteasome 26S subunit, ATPase 5)
- PTPN3 (protein tyrosine phosphatase non-receptor type 3)
- RB1 (RB transcriptional corepressor 1)
- RNF14 (ring finger protein 14)
- RUNX1 (RUNX family transcription factor 1)
- RUNX1T1 (RUNX1 partner transcriptional co-repressor 1)
- RXRA (retinoid X receptor alpha)
- RXRB (retinoid X receptor beta)
- RXRG (retinoid X receptor gamma)
- SIN3A (SIN3 transcription regulator family member A)
- SIRT1 (sirtuin 1)
- SMAD3 (SMAD family member 3)
- SMARCA2 (SWI/SNF related BAF chromatin remodeling complex subunit ATPase 2)
- SMARCA4 (SWI/SNF related BAF chromatin remodeling complex subunit ATPase 4)
- SMARCB1 (SWI/SNF related BAF chromatin remodeling complex subunit B1)
- SMARCC1 (SWI/SNF related BAF chromatin remodeling complex subunit C1)
- SMARCC2 (SWI/SNF related BAF chromatin remodeling complex subunit C2)
- SMARCD1 (SWI/SNF related BAF chromatin remodeling complex subunit D1)
- SMARCE1 (SWI/SNF related BAF chromatin remodeling complex subunit E1)
- SNW1 (SNW domain containing 1)
- SRC (SRC proto-oncogene, non-receptor tyrosine kinase)
- SRPK1 (SRSF protein kinase 1)
- STAT1 (signal transducer and activator of transcription 1)
- SUPT16H (SPT16 homolog, facilitates chromatin remodeling subunit)
- TAF11 (TATA-box binding protein associated factor 11)
- TAF7 (TATA-box binding protein associated factor 7)
- TCF3 (transcription factor 3)
- TDG (thymine DNA glycosylase)
- THRAP3 (thyroid hormone receptor associated protein 3)
- TOP2B (DNA topoisomerase II beta)
- TP53 (tumor protein p53)
- TRIM24 (tripartite motif containing 24)
- TRRAP (transformation/transcription domain associated protein)
- UBC (ubiquitin C)
- ZBTB16 (zinc finger and BTB domain containing 16)

Link: http://www.ncbi.nlm.nih.gov/gene/7421
